# peroxisome biogenesis disorder 1B

Organism: Homo sapiens
Source: Alliance of Genome Resources disease annotations
Evidence codes: IAGP association of genotype and phenotype; IEA electronic annotation

A peroxisome biogenesis disorder that is characterized by the overlapping phenotypes of neonatal adrenoleukodystrophy and infantile Refsum disease and that has material basis in homozygous or compound heterozygous mutation in the PEX1 gene on chromosome 7q21.

Associated genes (1):
- PEX1 (peroxisomal biogenesis factor 1): implicated, IAGP | implicated via orthology, IEA based on Pex1 (Dme)

Identifier: DOID:0081240
Synonyms: PBD1B
Parent terms: is a autosomal recessive disease; is a peroxisomal biogenesis disorder
